Organism: Homo sapiens
Source: miEAA, GO Annotations indirect mature

microRNAs (10):
hsa-miR-603, hsa-miR-449c-3p, hsa-miR-329-3p, hsa-miR-3941, hsa-miR-4672, hsa-miR-8485, hsa-miR-466, hsa-miR-362-3p, hsa-miR-484, hsa-miR-3614-3p

microRNA set: extrinsic component of postsynaptic early endosome membrane (GO:0098998)
